Organism: Sus scrofa
Source: Gene Ontology annotations
Aspect: molecular function
Evidence codes: IBA biological aspect of ancestor; IEA electronic annotation; ISS sequence or structural similarity

Genes annotated directly (2):
- PCF11 (PCF11 cleavage and polyadenylation factor subunit): enables, IEA; IBA
- SMYD2 (SET and MYND domain containing 2): enables, ISS; IEA

Genes annotated directly: enables, IEA (13):
- CCAR2 (cell cycle and apoptosis regulator 2)
- DHX9 (DExH-box helicase 9)
- GPN1 (GPN-loop GTPase 1)
- GTF2B (general transcription factor IIB)
- LOC102165761 (heterogeneous nuclear ribonucleoprotein U)
- POLR2M
- RECQL5 (RecQ like helicase 5)
- RPRD1A (regulation of nuclear pre-mRNA domain containing 1A)
- RTRAF (RNA transcription, translation and transport factor)
- SMYD3 (SET and MYND domain containing 3)
- URI1 (URI1 prefoldin like chaperone)
- WDR43 (WD repeat domain 43)
- ZNF326 (zinc finger protein 326)

Genes annotated directly: enables, IBA (6):
CTR9, ELOF1, PAF1, RPRD2, SCAF8, SUPT4H1

Genes annotated directly: enables, IBA; IEA (4):
CDC73 RPRD1B UVSSA WAC

Further genes annotated to more specific terms (20):
- AHR (aryl hydrocarbon receptor)
- BRD4 (bromodomain containing 4)
- CTDP1 (CTD phosphatase subunit 1)
- EDF1 (endothelial differentiation related factor 1)
- ERCC1 (ERCC excision repair 1, endonuclease non-catalytic subunit)
- ERCC4 (ERCC excision repair 4, endonuclease catalytic subunit)
- ESR1 (estrogen receptor 1)
- FBL (fibrillarin)
- FOXF2 (forkhead box F2)
- GTF2A1 (general transcription factor IIA subunit 1)
- GTF2E2 (general transcription factor IIE subunit 2)
- GTF2F1 (general transcription factor IIF subunit 1)
- LEO1
- NOP58 (NOP58 ribonucleoprotein)
- PCIF1 (phosphorylated CTD interacting factor 1)
- RTF1
- SCAF1 (SR-related CTD associated factor 1)
- SCAF4 (SR-related CTD associated factor 4)
- TAF7 (TATA-box binding protein associated factor 7)
- ZNHIT6 (zinc finger HIT-type containing 6)

GO term: RNA polymerase II complex binding
Binding to an RNA polymerase II core enzyme, a multisubunit eukaryotic nuclear RNA polymerase typically composed of twelve subunits.
Identifier: GO:0000993
Synonyms: RNA polymerase II core binding; RNAP II core binding
Parent terms: is a RNA polymerase core enzyme binding
Child terms with annotated genes: RNA polymerase II general transcription initiation factor binding (15); RNA polymerase II C-terminal domain binding (11)
